Transcription factor: SPIC (Spi-C transcription factor)
Species: Homo sapiens
Database: ChEA3 tissue library, ovary
Content: genes co-expressed with the factor in samples of this tissue

Co-expressed genes (300):
GARIN3, OR1X5P, OR6S1, SLC22A16, WBP11P1, FREM3, RP11-423F24.3, VHLL, DIRC1, ITIH6, MTHFD2P4, PSMC1P13, CARS1P1, HMGB3P12, IQCB2P, RP11-1060J15.5, CTD-2522B17.8, OR6F1, OR1P1, RPL21P123, RP11-209A2.1, RPL21P18, RP5-1065J22.4, RP11-950K24.2, RP11-41L14.1,
RP11-113K21.3, REXO1L4P, NOL8P1, FGFR3P1, RPL21P40, RPL7L1P9, RP11-433P17.1, CIMIP7, AC006028.11, BTF3L4P1, TARDBPP1, MTND4P23, KLK3, MTND1P14, HNRNPA1P22, RP11-90P5.1, METTL8P1, KRT18P33, OR2BH1P, RPS15AP11, B3GALNT1P1, TPT1P4, VN1R83P, RP11-71H17.1, CH17-8C20.5,
MTCO2P23, RP11-458I7.1, RP11-651J20.1, IDI2, AC068657.2, BHLHE22, AC073135.4, CICP22, EBAG9, OR7E161P, SPATA31F1, YBX1P8, YWHAEP5, RPL23AP2, KDM1B, TMEM179, DUXAP7, ZNF322P1, LHFPL1, SLC22A11, RP11-524L6.4, RP11-444J21.2, CEP295NL, PSMD12P1, GRM1,
USP32P3, CTD-2008P7.6, PRELID3BP6, AC069542.1, SALL4P7, CLPS, RP11-713H12.2, RP11-329J18.4, CATSPER2, RPS7P8, CCDC27, GRIK2, HNRNPA1P3, FCRLB, RP5-966M1.4, RP11-3D23.1, RP11-402P6.15, RP11-486A14.1, BIN2P1, ADAM20P2, ST13P4, LILRP1, TMEM200C, RP11-244E17.1, RP11-574M7.1,
MEI4, SNX18P1Y, RP11-680E19.1, PRR13P3, RP11-466G12.3, RPL23AP66, GABRR1, RP11-33O4.2, SLC6A6P1, AC005077.8, RP11-434H6.2, ASIC3, DNAJB7, CUL1P1, NANOGP5, OACYLP, RP11-460N20.7, MAGEA5P, OR2F1, MTTP, BOD1L2, CICP4, MAGEE1, SNX18P2, OR4H6P,
RP11-451G4.2, AC019097.7, GAPDHP2, KB-1562D12.3, KRT18P41, FANCC, LRRC37B, KLHL11, SFTPB, MPHOSPH10, HMGB1P23, HAP1, UGT2B10, ZNF57, AC092651.1, LEFTY2, CAP1P2, XPNPEP2, SSX6P, VWA3A, USP6, ST13P13, FTH1P3, FAM221B, CTD-2060C23.1,
RP13-198D9.4, FKBP1B, CTD-3222D19.2, POU5F1P3, TESPA1, ZNF584, KLHDC4, SLC16A12, RNASEL, HNF1B, RP11-294O2.1, CYP4F12, PELI3, NCKAP5, RP11-136I13.1, TRIM66, IQCH, RP11-420K10.1, RP11-277B15.1, RP11-813P10.2, PRELID1P3, SSX13P, CTBP2P7, TASP1, RP11-54C4.2,
PDCL3P5, RP3-347M6.1, RP11-375N15.1, SYNE4, CLK3, CD244, BMP2KL, ANTXRLP1, CCNHP1, SRGAP2D, ABCD2, MTND4P6, DNAAF11, RELA, SLC38A7, IGHV1OR15-2, NEMF, NAAA, ARIH2P1, DZANK1, IL27RA, C8orf44-SGK3, LMOD1, CTB-133G6.1, PXDNL,
RP11-597A11.4, LEKR1, FNDC3A, DIS3L, MTHFD1L, GVINP1, NOXRED1, RP11-248C1.3, ZNF134, KRT24, RHBG, CROT, TAS2R40, ZCCHC18, NPM1P29, ADGB, DCSTAMP, RP11-449L13.2, IKZF1, ZNF831, CELA2A, GPR174, SLC7A7, ARID4B, FCGR3A,
RAG2, DELEC1, TMEM131L, SDHAP1, IGKV1D-8, SLC2A3P1, EPS15, CD1E, ANKHD1-EIF4EBP3, PRAMEF36P, CTD-2138O14.1, IL2RG, NUP88, RWDD4P1, FRMPD2, RP11-112J1.1, RP11-315D16.2, RP3-406A7.5, RHOXF2, RP11-436M15.1, RP11-73M18.11, THEMIS, RP11-1223D19.2, EEF1A1P30, RPL29P14,
CH17-431G21.1, CARD6, C8orf34, FBXW7, DHRS12, RP11-241I20.1, CD3E, SPDYE21, SLC36A1, RP13-824C8.2, KRT18P14, OFD1P17, RP11-632K20.7, RP11-126O22.7, RAPGEF6, ITPKB, BCL11B, DOCK2, CAND2, RP5-1047A19.6, CHRNG, ANKRD20A5P, C1orf105, GUCY1A1, PITPNA,
ADAM28, DNAJC5B, SDCBP2, FGD2, SLC10A5, BRICD5, CCL21, GBP3, ZNF619, ANKRD62P1, CYP27C1, RFX7, ACSM4, CFHR3, CLEC17A, SNX30, RPL7AP33, CTAGE6, CR2, MMEL1, RP11-428P16.2, YES1P1, NPM1P33, ARL5C, IGLV7-43
